# immunodeficiency 31A

Organism: Mus musculus
Source: Alliance of Genome Resources disease annotations
Evidence codes: IEA electronic annotation

A primary immunodeficiency disease characterized by impaired response to IFNG but not to INFA or IFNB resulting in increased susceptibility to mycobacterial infection that has material basis in heterozygous mutation in the STAT1 gene on chromosome 2q32.2.

Associated genes (1):
- Stat1 (signal transducer and activator of transcription 1): implicated via orthology, IEA based on STAT1 (Hsa)

Identifier: DOID:0111945
Synonyms: IMD31A; immunodeficiency 31A, mycobacteriosis, autosomal dominant; Mendelian susceptibility to mycobacterial diseases due to partial signal transducer and activator of transcription 1 deficiency; Mendelian susceptibility to mycobacterial diseases due to partial STAT1 deficiency; MSMD due to partial signal transducer and activator of transcription 1 deficiency; MSMD due to partial STAT1 deficiency
Parent terms: is a autosomal dominant disease; is a primary immunodeficiency disease
